# Keratoconus posticus circumscriptus

Organism: Homo sapiens
Source: DisGeNET, all sources
Class: Disease or Syndrome

Score below 0.1, mostly text-mined (8):
ANXA2, GALNT3, FOXA1, PDX1, VIM, LEPQTL1, B3GNT3, FOXO6

UMLS: C1855645
